# MYOG (myogenin)

Organism: Homo sapiens
Source: ChEA3 tissue library, innate immunity
Content: genes co-expressed with the factor in samples of this tissue

Co-expressed genes (300):
PCNX2 RP11-93O17.2 MTHFD2P1 ZNF280B PGBD4 CIBAR1P2 BTBD9 TRIM72 CTD-2062F14.2 HNRNPA1P54 FAM107A DCD RP11-350O14.18 UBTFL9 RIC8B SAG CMB9-22P13.1 CRPPA RP11-229P13.2 AC073065.3 PPM1N GOLGA6L2 SIX3 RP11-578F21.4 CHST12
CPEB1 SYT14 MAB21L3 RP1-321E8.5 KLK2 SRGAP1 RBM22P2 PPIAL4G SCYL3 PCDHB1 GJD2 MROH7 NAP1L6P SLC13A5 TMEM144 METTL21A NMD3 AC006509.7 ZC3H8 MS4A2 PGM5P2 ZNHIT1 SPATA17 PLA2R1 HLA-V
PLAG1 DPP6 RPS6KA5 OR9Q1 NAALADL2 DEPDC4 SCRG1 EXPH5 RP11-324H7.1 RP11-484L7.1 WDR43 GEMIN6 MYLK3 ZNF688 AC004386.4 RP11-113I24.1 ZNF527 UBXN6 SPP2 UBTFL11 ETFBKMT GDPGP1 POTEM SLC35G5 PRRT2
KLHL34 COL8A1 RPS3AP46 RP11-38O23.4 MRPS23 KB-1980E6.2 CEP41 NEUROD1 ARHGEF26 KCNJ6 ZNF546 CDH19 SHOX AC008914.1 RP11-451G4.2 CA5A ANKS1B RP11-354K4.1 SLC24A2 CATSPERD EEF1A1P31 RP5-994D16.11 EYA1 GOLGA6L22 ZNF835
TMTC3 SPINK9 CLDN11 DIP2C-AS1 ARID5B ZBTB8B ZBTB25 RP5-928E24.4 HEPACAM RP11-290O12.1 RP11-24B13.2 AC074141.3 GABBR2 ZNF26 SHH RP11-629F19.1 SLC4A5 CCNI2 FGF8 ANXA8L1 HOXB13 ERBB3 PDE10A CHST6 ANK3
NEK5 RNF215 RP11-358L22.2 ATAD3C GSDMB RIT1 HNRNPA1P40 RHD SCN2B MARVELD3 ZNF462 CDIN1 RNF152 GPLD1 CCBE1 CNDP1 GCNT3 SHISA2 OSBPL6 PLD5 REXO1L1P RP11-814E24.1 CNKSR3 PPM1K PIGR
RP11-503N18.5 AC109486.1 L2HGDH AC008565.1 CDC27P1 MECOM MIA2 LETM1 NPFFR1 HMGN1P14 GSTO2 RAD54L2 BPHL RP11-1223D19.1 FAM90A11 AC156455.2 PDZD8 OR4D7P LIPH KRT26 AC008132.13 PCDHA5 POLR1C SLC30A7 H2BC26
ALG14 SLC3A1 Z97634.3 FANCD2 KCNH5 KDELR1 MARCKSL1P2 ZNF285 FAM221A EMP2 H4C15 RP11-628J14.1 SKINT1L KAT7 ZDHHC14 MC2R RP11-473P24.2 RP11-43P5.1 SLX4IP MTND6P3 CYP3A5 ABCB10P1 ZNF268 SLC26A4 ASB3
MCF2L2 EMX2 TBC1D8B TRIML2 SLC4A1 PTPN14 RIMS2 MGA FFAR2 GUSBP3 SENP5 SRRM4 FBXL18 MTND1P23 TMPRSS4 GRAMD4P3 CT45A8 MINAR2 ZNF397 WFDC1 INPP5F KSR2 ZNF66 ZNF442 MYO15A
RP11-432M8.6 METTL8 FRK FLRT2 ZNF829 RP11-439M15.1 ZIK1P1 NAV3 NHSL1 SLC35A3 ARID3A GCM1 CHST5 UBE2D4 COMP FUT2 ZSWIM1 RP11-111M22.2 DDX51 TCF21 PDZD7 CT45A2 ZBTB8A LRCH3 CFAP74
PRSS27 MARVELD2 EFCAB11 ZNF70 LMOD3 PIWIL3 CFAP92 AC009060.1 TOGARAM2 U2AF1L4 POTEC TMEM220 SLC60A2P1 MIX23 IGSF9 PRKAR2A TRIM73 GAGE2A IRAK1BP1 LYRM1 AFG2A POU2AF1 SLC9A4 VN2R3P WDR31
ADAMTSL3 SLC15A1 VWDE MGAT4C HAS2 TCF23 CDC27P3 TTC19 ONECUT3 FOLH1 RP11-325O24.5 MUCL3 ANKS4B BMPR1B CLDN4 MYO3B SMAD2 KARS1P3 TTLL5 LYPD5 KLRD1 COL28A1 TRIM41 GALNT9 PDE11A
